AAAS (Homo sapiens): relations recorded in MSigDB transcription factor motif sets

AAAS has its expression controlled by GABPA; GABPB1; GABPB2.